# Pyloric stenosis

Organism: Homo sapiens
Source: Human Phenotype Ontology gene annotations

Pyloric stenosis, also known as infantile hypertrophic pyloric stenosis, is an uncommon condition in infants characterized by abnormal thickening of the pylorus muscles in the stomach leading to gastric outlet obstruction. Clinically infants are well at birth. Then, at 3 to 6 weeks of age, the infants present with projectile vomiting, potentially leading to dehydration and weight loss.

Genes with this phenotype in their diseases (115):
- ADAMTS3 (ADAM metallopeptidase with thrombospondin type 1 motif 3): Hennekam syndrome (ORPHA:2136, occasional)
- CYBB (cytochrome b-245 beta chain): Chronic granulomatous disease (ORPHA:379, very frequent)
- ERMARD (ER membrane associated RNA degradation): Periventricular nodular heterotopia (ORPHA:98892, very frequent)
- SPEN (spen family transcriptional repressor): 1p36 deletion syndrome (ORPHA:1606, occasional)
- PEX13 (peroxisomal biogenesis factor 13): Zellweger syndrome (ORPHA:912, frequent)
- NCF4 (neutrophil cytosolic factor 4): Chronic granulomatous disease (ORPHA:379, very frequent)
- PEX16 (peroxisomal biogenesis factor 16): Zellweger syndrome (ORPHA:912, frequent)
- ZFX (zinc finger protein X-linked): intellectual developmental disorder, X-linked, syndromic 37 (OMIM:301118, 4/18)
- RYR1 (ryanodine receptor 1): Autosomal dominant centronuclear myopathy (ORPHA:169189, occasional)
- PPP2R5D (protein phosphatase 2 regulatory subunit B'delta): Houge-Janssens syndrome type 1 (ORPHA:457279, very rare); Houge-Janssens syndrome 1 (OMIM:616355, 1/4)
- PEX2 (peroxisomal biogenesis factor 2): Zellweger syndrome (ORPHA:912, frequent)
- ARF1 (ARF GTPase 1): Periventricular nodular heterotopia (ORPHA:98892, very frequent)
- HNF1B (HNF1 homeobox B): HNF1B-related autosomal dominant tubulointerstitial kidney disease (ORPHA:93111, occasional)
- LAMB3 (laminin subunit beta 3): junctional epidermolysis bullosa Herlitz type (OMIM:226700)
- PIEZO2 (piezo type mechanosensitive ion channel component 2): Marden-Walker syndrome (OMIM:248700); Marden-Walker syndrome (ORPHA:2461, occasional)
- BCR (BCR activator of RhoGEF and GTPase): Distal 22q11.2 microdeletion syndrome (ORPHA:261330, occasional)
- TMTC3 (transmembrane O-mannosyltransferase targeting cadherins 3): Periventricular nodular heterotopia (ORPHA:98892, very frequent)
- MYF6 (myogenic factor 6): Autosomal dominant centronuclear myopathy (ORPHA:169189, occasional)
- UBE4B (ubiquitination factor E4B): 1p36 deletion syndrome (ORPHA:1606, occasional)
- PEX11B (peroxisomal biogenesis factor 11 beta): Zellweger syndrome (ORPHA:912, frequent)
- LTBP1 (latent transforming growth factor beta binding protein 1): Autosomal recessive cutis laxa type 1 (ORPHA:90349, occasional)
- NAA10 (N-alpha-acetyltransferase 10, NatA catalytic subunit): microphthalmia, syndromic 1 (OMIM:309800)
- NCF1 (neutrophil cytosolic factor 1): Chronic granulomatous disease (ORPHA:379, very frequent)
- NCF2 (neutrophil cytosolic factor 2): Chronic granulomatous disease (ORPHA:379, very frequent)
- MAPK1 (mitogen-activated protein kinase 1): Distal 22q11.2 microdeletion syndrome (ORPHA:261330, occasional)
- FIG4 (FIG4 phosphoinositide 5-phosphatase): Yunis-Varon syndrome (OMIM:216340); Yunis-Varon syndrome (ORPHA:3472, occasional)
- NIPBL (NIPBL cohesin loading factor): Cornelia de Lange syndrome (ORPHA:199, occasional); Cornelia de Lange syndrome 1 (OMIM:122470)
- NFKB2 (nuclear factor kappa B subunit 2): immunodeficiency, common variable, 10 (OMIM:615577, 1/4)
- HDAC8 (histone deacetylase 8): Cornelia de Lange syndrome (ORPHA:199, occasional)
- FLNA (filamin A): Periventricular nodular heterotopia (ORPHA:98892, very frequent); intestinal pseudoobstruction, neuronal, chronic idiopathic, X-linked (OMIM:300048, occasional)
- DYRK1A (dual specificity tyrosine phosphorylation regulated kinase 1A): DYRK1A-related intellectual disability syndrome due to 21q22.13q22.2 microdeletion (ORPHA:268261, occasional)
- SKI (SKI proto-oncogene): 1p36 deletion syndrome (ORPHA:1606, occasional)
- LTBP4 (latent transforming growth factor beta binding protein 4): cutis laxa with severe pulmonary, gastrointestinal and urinary anomalies (OMIM:613177, 2/4)
- MAP1B (microtubule associated protein 1B): Periventricular nodular heterotopia (ORPHA:98892, very frequent)
- PAK2 (p21 (RAC1) activated kinase 2): Knobloch syndrome 2 (OMIM:618458, 1/2); Knobloch syndrome (ORPHA:1571, occasional)
- KCNAB2 (potassium voltage-gated channel subfamily A regulatory beta subunit 2): 1p36 deletion syndrome (ORPHA:1606, occasional)
- MTMR14 (myotubularin related protein 14): Autosomal dominant centronuclear myopathy (ORPHA:169189, occasional)
- LAMC2 (laminin subunit gamma 2): junctional epidermolysis bullosa Herlitz type (OMIM:226700)
- CYBA (cytochrome b-245 alpha chain): Chronic granulomatous disease (ORPHA:379, very frequent)
- MTM1 (myotubularin 1): X-linked myotubular myopathy (OMIM:310400)
- PEX3 (peroxisomal biogenesis factor 3): Zellweger syndrome (ORPHA:912, frequent)
- LRRC7 (leucine rich repeat containing 7): autosomal dominant intellectual developmental disorder 77 (OMIM:621415, 1/2)
- PTBP1 (polypyrimidine tract binding protein 1): STAD syndrome (OMIM:621495, 1/1)
- PDPN (podoplanin): 1p36 deletion syndrome (ORPHA:1606, occasional)
- MMP23B (matrix metallopeptidase 23B): 1p36 deletion syndrome (ORPHA:1606, occasional)
- NEK9 (NIMA related kinase 9): ARTHROGRYPOSIS, PERTHES DISEASE, AND UPWARD GAZE PALSY (OMIM:614262, 2/3)
- MAP3K7 (mitogen-activated protein kinase kinase kinase 7): frontometaphyseal dysplasia 2 (OMIM:617137, occasional)
- CAVIN1 (caveolae associated protein 1): congenital generalized lipodystrophy type 4 (OMIM:613327)
- PEX14 (peroxisomal biogenesis factor 14): Zellweger syndrome (ORPHA:912, frequent)
- CCBE1 (collagen and calcium binding EGF domains 1): Hennekam syndrome (ORPHA:2136, occasional)
- FAT4 (FAT atypical cadherin 4): Hennekam syndrome (ORPHA:2136, occasional)
- PEX1 (peroxisomal biogenesis factor 1): Zellweger syndrome (ORPHA:912, frequent)
- FBLN5 (fibulin 5): Autosomal recessive cutis laxa type 1 (ORPHA:90349, occasional)
- CHD8 (chromodomain helicase DNA binding protein 8): intellectual developmental disorder with autism and macrocephaly (OMIM:615032, 1/10)
- SH2B1 (SH2B adaptor protein 1): Proximal 16p11.2 microdeletion syndrome (ORPHA:261197, very rare)
- PEX10 (peroxisomal biogenesis factor 10): Zellweger syndrome (ORPHA:912, frequent)
- PPP2R5C (protein phosphatase 2 regulatory subunit B'gamma): Houge-Janssens syndrome 4 (OMIM:621185, 1/26)
- PYCR1 (pyrroline-5-carboxylate reductase 1): PYCR1-related de Barsy syndrome (OMIM:614438, 1/1)
- PEX6 (peroxisomal biogenesis factor 6): Zellweger syndrome (ORPHA:912, frequent)
- DHCR7 (7-dehydrocholesterol reductase): Smith-Lemli-Opitz syndrome (ORPHA:818, occasional); Smith-Lemli-Opitz syndrome (OMIM:270400, 11/11)
- FEM1B (fem-1 homolog B): neurodevelopmental disorder with behavioral, ear, and skeletal abnormalities (OMIM:621263, 1/5)
- DHODH (dihydroorotate dehydrogenase (quinone)): postaxial acrofacial dysostosis (OMIM:263750)
- TBX3 (T-box transcription factor 3): Ulnar-mammary syndrome (ORPHA:3138, occasional); ulnar-mammary syndrome (OMIM:181450)
- CYBC1 (cytochrome b-245 chaperone 1): Chronic granulomatous disease (ORPHA:379, very frequent)
- VAC14 (VAC14 component of PIKFYVE complex): Yunis-Varon syndrome (ORPHA:3472, occasional)
- KANSL1 (KAT8 regulatory NSL complex subunit 1): Koolen-de Vries syndrome (OMIM:610443, occasional)
- DNM2 (dynamin 2): Autosomal dominant centronuclear myopathy (ORPHA:169189, occasional)
- PEX5 (peroxisomal biogenesis factor 5): Zellweger syndrome (ORPHA:912, frequent)
- FGF4 (fibroblast growth factor 4): Short-Rib Thoracic Dysplasia 22 without Polydactyly (OMIM:621260, 1/1)
- MED12 (mediator complex subunit 12): FG syndrome 1 (OMIM:305450); FG syndrome type 1 (ORPHA:93932, frequent)
- ATP6V1E1 (ATPase H+ transporting V1 subunit E1): autosomal recessive cutis laxa type 2C (OMIM:617402, 1/2)
- SMC3 (structural maintenance of chromosomes 3): Cornelia de Lange syndrome (ORPHA:199, occasional)
- SLC6A1 (solute carrier family 6 member 1): Proximal 3p25.3 microdeletion syndrome (ORPHA:435638, occasional)
- SMC1A (structural maintenance of chromosomes 1A): Cornelia de Lange syndrome (ORPHA:199, occasional)
- CRKL (CRK like proto-oncogene, adaptor protein): Distal 22q11.2 microdeletion syndrome (ORPHA:261330, occasional)
- NPHS1 (NPHS1 adhesion molecule, nephrin): congenital nephrotic syndrome, Finnish type (OMIM:256300)
- FLI1 (Fli-1 proto-oncogene, ETS transcription factor): Jacobsen syndrome (ORPHA:2308, occasional)
- SLC6A11 (solute carrier family 6 member 11): Proximal 3p25.3 microdeletion syndrome (ORPHA:435638, occasional)
- NFIX (nuclear factor I X): Marshall-Smith syndrome (OMIM:602535, 2/19)
- COL18A1 (collagen type XVIII alpha 1 chain): Knobloch syndrome 1 (OMIM:267750, 1/24); Knobloch syndrome (ORPHA:1571, occasional)
- GTF2H5 (general transcription factor IIH subunit 5): trichothiodystrophy 3, photosensitive (OMIM:616395, 1/1)
- PRDM16 (PR/SET domain 16): 1p36 deletion syndrome (ORPHA:1606, occasional)
- RERE (arginine-glutamic acid dipeptide repeats): 1p36 deletion syndrome (ORPHA:1606, occasional)
- SLC2A10 (solute carrier family 2 member 10): Arterial tortuosity syndrome (ORPHA:3342, occasional)
- RAD21 (RAD21 cohesin complex component): Cornelia de Lange syndrome (ORPHA:199, occasional)
- BRD4 (bromodomain containing 4): Cornelia de Lange syndrome (ORPHA:199, occasional)
- GALE (UDP-galactose-4-epimerase): thrombocytopenia 13, syndromic (OMIM:620776, 1/6)
- SYT2 (synaptotagmin 2): myasthenic syndrome, congenital, 7B, presynaptic, autosomal recessive (OMIM:619461, 1/7)
- ARFGEF2 (ARF guanine nucleotide exchange factor 2): Periventricular nodular heterotopia (ORPHA:98892, very frequent)
- TFAP2A (transcription factor AP-2 alpha): branchiooculofacial syndrome (OMIM:113620)
- DLK1 (delta like non-canonical Notch ligand 1): Temple syndrome due to maternal uniparental disomy of chromosome 14 (ORPHA:96184, occasional)
- CASZ1 (castor zinc finger 1): 1p36 deletion syndrome (ORPHA:1606, occasional)
- PRKCZ (protein kinase C zeta): 1p36 deletion syndrome (ORPHA:1606, occasional)
- ZNF699 (zinc finger protein 699): DEGCAGS syndrome (OMIM:619488, 1/13)
- MEG3 (maternally expressed 3): Temple syndrome due to maternal uniparental disomy of chromosome 14 (ORPHA:96184, occasional)
- BCOR (BCL6 corepressor): microphthalmia, syndromic 1 (OMIM:309800)
- LAMA3 (laminin subunit alpha 3): junctional epidermolysis bullosa Herlitz type (OMIM:226700)
- HDAC4 (histone deacetylase 4): 2q37 microdeletion syndrome (ORPHA:1001, occasional)
- HRAS (HRas proto-oncogene, GTPase): Costello syndrome (OMIM:218040)
- MAU2 (MAU2 sister chromatid cohesion factor): Cornelia de Lange syndrome (ORPHA:199, occasional)
- NEDD4L (NEDD4 like E3 ubiquitin protein ligase): Periventricular nodular heterotopia (ORPHA:98892, very frequent)
- PEX26 (peroxisomal biogenesis factor 26): Zellweger syndrome (ORPHA:912, frequent)
- HSPG2 (heparan sulfate proteoglycan 2): 1p36 deletion syndrome (ORPHA:1606, occasional)
- FGFR2 (fibroblast growth factor receptor 2): Apert syndrome (OMIM:101200)
- RTL1 (retrotransposon Gag like 1): Temple syndrome due to maternal uniparental disomy of chromosome 14 (ORPHA:96184, occasional)
- NEFH (neurofilament heavy chain): Charcot-Marie-Tooth disease axonal type 2CC (OMIM:616924)
- LUZP1 (leucine zipper protein 1): 1p36 deletion syndrome (ORPHA:1606, occasional)
- PPP2R3C (protein phosphatase 2 regulatory subunit B''gamma): gonadal dysgenesis, dysmorphic facies, retinal dystrophy, and myopathy (OMIM:618419, 1/4)
- ZEB2 (zinc finger E-box binding homeobox 2): Mowat-Wilson syndrome (OMIM:235730, 14/190); Mowat-Wilson syndrome due to monosomy 2q22 (ORPHA:261537, occasional); Mowat-Wilson syndrome due to a ZEB2 point mutation (ORPHA:261552, occasional)
- GABRD (gamma-aminobutyric acid type A receptor subunit delta): 1p36 deletion syndrome (ORPHA:1606, occasional)
- PEX19 (peroxisomal biogenesis factor 19): Zellweger syndrome (ORPHA:912, frequent)
- BIN1 (bridging integrator 1): Autosomal dominant centronuclear myopathy (ORPHA:169189, occasional)
- PEX12 (peroxisomal biogenesis factor 12): Zellweger syndrome (ORPHA:912, frequent)
- SERPINH1 (serpin family H member 1): osteogenesis imperfecta type 10 (OMIM:613848, 1/1)
- EFEMP2 (EGF-like fibulin extracellular matrix protein 2): Autosomal recessive cutis laxa type 1 (ORPHA:90349, occasional)

Identifier: HP:0002021
Synonyms: Infantile hypertrophic pyloric stenosis; Pylorus stenosis
Parent terms: is a Abnormality of the pylorus
